# Subretinal deposits

Organism: Homo sapiens
Source: Human Phenotype Ontology gene annotations

Deposits accumulating between the outer retina and the retinal pigment epithelium.

Genes with this phenotype in their diseases (7):
- KIAA0586 (KIAA0586): Joubert syndrome with Jeune asphyxiating thoracic dystrophy (ORPHA:397715, occasional)
- CSPP1 (centrosome and spindle pole associated protein 1): Joubert syndrome with Jeune asphyxiating thoracic dystrophy (ORPHA:397715, occasional)
- RDH8 (retinol dehydrogenase 8): Stargardt disease 5 (OMIM:621259, 1/1)
- C1QTNF5 (C1q and TNF related 5): Late-onset retinal degeneration (ORPHA:67042, frequent)
- TIMP3 (TIMP metallopeptidase inhibitor 3): Sorsby fundus dystrophy (ORPHA:59181, very frequent)
- CYP4V2 (cytochrome P450 family 4 subfamily V member 2): Bietti crystalline dystrophy (ORPHA:41751, frequent)
- CDH3 (cadherin 3): congenital hypotrichosis with juvenile macular dystrophy (OMIM:601553, 1/1)

Identifier: HP:0031528
Parent terms: is a Abnormal retinal morphology
